# extranodal

Organism: Homo sapiens
Source: Harmonizome dataset GeneRIF Biological Term Annotations
Set type: biological term
Association: gene-biological term associations from literature-supported statements describing functions of genes
Measurement: association by literature curation

Genes (39):
- AKT1 (AKT serine/threonine kinase 1)
- BCL2 (BCL2 apoptosis regulator)
- BCL6 (BCL6 transcription repressor)
- BECN1 (beclin 1)
- BIRC3 (baculoviral IAP repeat containing 3)
- BRAF (B-Raf proto-oncogene, serine/threonine kinase)
- CD44 (CD44 molecule (IN blood group))
- CDKN1B (cyclin dependent kinase inhibitor 1B)
- CRP (C-reactive protein)
- CTNNB1 (catenin beta 1)
- ERBB2 (erb-b2 receptor tyrosine kinase 2)
- FOXP1 (forkhead box P1)
- FOXP3 (forkhead box P3)
- GCSAM (germinal center associated signaling and motility)
- IGH (immunoglobulin heavy locus)
- IL15 (interleukin 15)
- JAK3 (Janus kinase 3)
- LGALS3 (galectin 3)
- LGALS3BP (galectin 3 binding protein)
- LMO2 (LIM domain only 2)
- MALT1 (MALT1 paracaspase)
- MDM2 (MDM2 proto-oncogene)
- MIR223 (microRNA 223)
- MKI67 (marker of proliferation Ki-67)
- MYC (MYC proto-oncogene, bHLH transcription factor)
- NCAM1 (neural cell adhesion molecule 1)
- NOTCH2 (notch receptor 2)
- PRDM1 (PR/SET domain 1)
- SKP2 (S-phase kinase associated protein 2)
- SPN (sialophorin)
- TACSTD2 (tumor associated calcium signal transducer 2)
- TBX21 (T-box transcription factor 21)
- TLR4 (toll like receptor 4)
- TNFRSF8 (TNF receptor superfamily member 8)
- TP53 (tumor protein p53)
- TP63 (tumor protein p63)
- TRD (T cell receptor delta locus)
- TRG (T cell receptor gamma locus)
- UTS2 (urotensin 2)
